Gene set: PMC9775567-biomolecules-12-01837.nxml--CDK1 35 CDK1
Species: Homo sapiens
Database: Enrichr library Rummagene kinases
Study: PMC9775567
Set type: gene sets mined from supplementary tables of open-access papers
Resource: https://rummagene.com/

Genes (35):
ATR, BRCA1, CCNA1, CCNB1, CDC5L, CDK1, CDK2, CHTF18, EXOSC8, HUS1, MCM2, MCM4, MCM6, MCM7, MSH2, MSH3, MSH6, NOP56, ORC6, PAN2, PCNA, POLD1, RAD9A, RFC2, RFC3,
RPA2, RPA3, SMC4, SNRPB, TIPIN, TK1, TMPO, TOP2A, TP53, UNG
